Organism: Mus musculus
Source: Mouse Genome Informatics, Mammalian Phenotype annotations of single-gene genotypes

Genes whose perturbation gives this phenotype (3):
- Anxa1 (annexin A1): Anxa1<tm1Rjf>/Anxa1<tm1Rjf> PMID:17158208
- Armc5 (armadillo repeat containing 5): Armc5<tm1Stra>/Armc5<+> PMID:28911199
- Nr3c1 (nuclear receptor subfamily 3, group C, member 1): Nr3c1<tm1Dage>/Nr3c1<tm1Dage> PMID:19017639; Nr3c1<tm1Dage>/Nr3c1<+> PMID:19017639

Phenotype: thin adrenal cortex
reduced thickness of the thick outer layer of the adrenal gland that produces and secretes steroid hormones such as corticosterone, estrone and aldosterone
Identifier: MP:0008302
Parent terms: is a abnormal adrenal cortex morphology
